Disease: nuclear senile cataract
Species: Mus musculus
Database: Alliance of Genome Resources disease annotations
Description: A senile cataract that is characterized by opacification of the lens nucleus and caused by changes related to aging.
Identifier: DOID:13963
Synonyms: senile nuclear sclerosis
Parent terms: is a senile cataract
Evidence codes: IEA electronic annotation

Associated genes (1):
- Fto (FTO alpha-ketoglutarate dependent dioxygenase): implicated via orthology, IEA based on FTO (Hsa)
